# TWIST1 (twist family bHLH transcription factor 1)

Organism: Homo sapiens
Source: ChEA3 tissue library, endocrine glands
Content: genes co-expressed with the factor in samples of this tissue

Co-expressed genes (300):
ZNF286A, TRMT6, UBIAD1, CENPI, SYT15, CHRNB4, GPC6, HYCC1, H4C3, RP11-599B13.6, BOLA2B, HAS2, RPS14P8, MGST3, RAB8A, ZKSCAN3, COL11A1, RGS17, KBTBD8, LAMA4, RP11-486A14.1, SPATA21, TSPAN8, BCAS4, ZNF280C,
RP11-339A11.1, CPS1, WDR83OS, SCAND1, ARPC1A, OR8G1, BTG3, TCEA1P2, ZNF529, RP11-641D5.1, RPL21P134, AGPAT4, LSM5, SIKE1, POLR2G, CELF5, RHNO1, QTRT2, BOLA2, AC016712.1, FAH, MRPS30, AC019109.1, MME, LBP,
PTTG1, SPATS1, FBXO43, H3C8, KRT75, OBP2A, MPC2, LIPC, RPSAP54, SLC36A2, DCAF8L1, CALU, ORC1, AC024592.12, FOXD2, EIF2S2, MCM8, CHP2, NOCT, LGSN, CIAO2B, ZNF675, GNAT3, LRRC37A, RP11-405P11.1,
FBXO5, CDK6, RPL12P40, PTGFR, OR8D1, PGAM5, RP11-175B9.2, CLLU1, H1-1, MYH4, MAGEA10, H2BC17, FSTL5, ICOSLG, EGFL6, TRIM59, MC4R, ZNF749, METTL2B, PPARGC1B, TMEM196, AC012497.2, ZNF43, CLNK, TMC1,
DDX55, SMYD4, H3C10, UTP15, CELP, EEF1A1P14, AAMDC, LSM11, H2BC13, ZSCAN12, CLEC1A, UPK3B, H2AC11, MAGEB16, ISL2, YBX1P6, STRIP2, TXNDC12, HNRNPA1P42, H2BC9, DPF2, SPDYA, SEMA3A, H3C2, CTD-2583A14.9,
KRT12, RPL10L, TMEM158, H2AC8, PNPT1, RPSAP44, CKS2, POLE3, H3C7, TAF1A, RP11-301G19.2, H2BC5, RTKN2, HSF2, MRPL12, ZUP1, SLC25A26, CCDC18, PLEKHJ1, MRPL50P2, LLNLF-176F2.1, CIAO3, PCSK1, WDHD1, RP11-430H12.2,
PAGE5, NREP, CICP27, BANP, RFC2, BUD23, ATP6V0CP3, AC138623.1, SLC6A11, COX7B2, PMS2P9, RP11-366M4.15, DNAJC2, AC002075.4, NUSAP1, OR8F1P, CTD-2561J22.1, FAM216B, CTD-2575K13.6, C1orf50, RP11-126O22.1, RP11-344N17.12, THAP2, ZNF971P, RP11-478C6.1,
SFMBT1, PRDX2, STX2, C14orf39, FAP, TP53RK, TMEM11, GFAP, HNRNPA1P29, HOXA7, H2AC13, CD36, RP11-291L22.9, MAGEA9B, PAM16, IARS2P1, SLC25A18, AHI1, COLGALT1, PCBD2, RP11-34P13.16, MEFV, RP11-297L17.6, RP11-104D3.2, GINS2,
PPP1R3C, SALL4, RD3, MAGEA11, RAP2C, EDIL3, H4C8, SLC2A1, CSTF1, CCDC102B, INTS4P2, NAMPT, H2AC4, RP11-648O15.1, GPR26, RLIM, FANCD2P2, RP11-100N21.1, CFL2, RP11-447G11.1, OTOGL, EXO1, BAHD1, PITHD1, RAB9A,
C1orf52, SLC24A4, PI15, RP11-560A7.1, INTS6P1, C2orf80, TRPC4, SLF1, MCRIP1, CTD-2571E19.3, RUVBL1, AC087499.7, CTAGE14P, AC017081.1, AC017081.3, CCDC34, HAUS6, SNRPB, H2AC17, CDT1, ERMN, MMP14, MRPS18BP2, CD70, STMN1,
RP11-864G5.1, GALNT5, PRUNE2, RPF2, CALM2P2, RP1-34B20.21, CTD-2192J16.24, NMNAT1P5, RBMY2FP, LYAR, FBXO4, WFDC10A, AL022067.1, H2BC4, CENPN, MICOS10, WDR17, H3C3, P4HA1, RIPPLY3, H2BC12L, RPL21P131, IBSP, H4C11, MTND1P10,
MARCKS, RP11-156P1.2, RP11-748H22.2, MUSK, DNAJC5B, HMGN2P17, POMC, COMMD10, MAGEC2, HAPLN1, KRT8P35, OR8G2P, OR8D2, KCNN1, SLITRK1, GSTO2, RP11-601H16.1, NIPA2P1, PCDHB16, H2AZ1, VTA1P1, RP11-758M4.3, LYPD8, AMMECR1, H1-5
